# pontocerebellar hypoplasia type 3

Organism: Mus musculus
Source: Alliance of Genome Resources disease annotations
Evidence codes: IEA electronic annotation

A pontocerebellar hypoplasia that is characterized by progressive microcephaly, hypotonia, dysmorphic features, profound intellectual disability and seizure, has material basis in autosomal recessive inheritance of mutation in the PCLO gene.

Associated genes (1):
- Pclo (piccolo (presynaptic cytomatrix protein)): implicated via orthology, IEA based on PCLO (Hsa)

Identifier: DOID:0060272
Synonyms: cerebellar atrophy with progressive microcephaly; CLAM; PCH3; PCH with optic atrophy
Parent terms: is a pontocerebellar hypoplasia
